neurogenesis (GO:0022008)
Rattus norvegicus, miEAA, GO Annotations indirect mature

microRNAs (5):
rno-miR-132-3p, rno-miR-139-5p, rno-miR-181c-5p, rno-miR-199a-5p, rno-miR-27a-3p
